Organism: Homo sapiens
Source: Harmonizome dataset GAD Gene-Disease Associations
Set type: disease
Association: gene-disease associations curated from genetic association studies
Measurement: genetic association by data aggregation from genome-wide association and other genetic association studies

Genes (88):
ABCG2, ACE, ADAMTS1, ADRB3, ALOX12B, AP3B1, APOB, APOE, AQP10, CALM1, CDKN2A, CDKN2B, CELSR2, CFH, COG2, CXCL12, CYBRD1, CYP17A1, CYP2C8, DCC, DMXL2, EIF2AK2, ELANE, F13A1, F2,
F5, FABP2, FCAR, FCRLB, FSTL4, GJA4, GNB3, GRM8, HEATR5B, HNF1A, HPS1, IL10, IL36RN, IL38, ITGAE, KCNE2, KIF6, KRT5, KRT74, LDLR, LGALS14, LPA, LY6G5B, MCM10, MIA3,
MKI67, MLF1, MRAS, MRPS6, MTHFR, MYH15, MYOM3, OR13G1, OR2A25, P2RX6, PALLD, PCSK9, PGLYRP2, PHACTR1, PON1, PRKG1, PRRC2A, PSRC1, ROS1, S1PR1, SERPINA9, SERPINB8, SGIP1, SH2B3, SLC26A8,
SLC39A7, SLC5A3, SNX19, SORT1, STRN, TAF3, TMPRSS11B, TOX, VTI1A, WDR12, WDR31, WDR55, ZNF132

Gene list: coronary disease; coronary heart disease; myocardial infarction
disease cluster belonging to disease group cardiovascular (Genetic Association Database)
